Regulation Of NPAS4 mRNA Translation
Homo sapiens, Enrichr library Reactome Pathways 2024

Set type: genes taking part in a curated pathway
Resource: https://reactome.org/download-data

Genes (10):
TNRC6B TNRC6A AGO4 AGO1 AGO3 MOV10 MIR-224 TNRC6C NPAS4 AGO2
